positive regulation of neurogenesis
Homo sapiens, Harmonizome dataset GO Biological Process Annotations 2023

Any process that activates or increases the frequency, rate or extent of neurogenesis, the origin and formation of neurons. (Gene Ontology, GO_0050769)

Link: http://amigo.geneontology.org/amigo/term/GO_0050769
Set type: biological process
Association: gene-biological process associations from curated gene annotations
Measurement: association by literature curation

Genes (76):
AMIGO1, PLXNA4, LRP2, NCAN, PLXNA3, TIAM1, PLXNB2, SOX11, IFNG, ACAN, OBSL1, TRIM32, NUMB, VEGFA, KDM1A, SERPINF1, LIG4, GPRASP3, HAPLN4, PLXNC1, KHDC3L, SOX8, CTNNB1, RASSF10, VCAN,
SMARCD3, SLITRK1, RGS14, PLXNB1, NTRK2, PLXNB3, CAPRIN2, DRD2, CX3CR1, SLIT2, CAPRIN1, PLXND1, PLXNA1, SPEN, BCAN, DISC1, FAIM, OPRM1, TGM2, MME, CDKL3, SNW1, TIAM2, CUX2, HAPLN1,
CUX1, PTPRD, FBXW8, GPER1, CX3CL1, HAPLN2, ROBO2, CUL7, NUMBL, FZD3, ZNF335, IL1RAPL1, SS18L1, PLXNA2, NRDC, DCT, HAPLN3, MAP6, CDKL5, CHODL, ROBO1, NPTN, METRN, NAP1L1, SHANK3,
NEURL1
